GO term: cardiolipin synthase (CMP-forming) activity
Species: Candida albicans SC5314
Database: Gene Ontology annotations
Description: Catalysis of the reaction: a CDP-1,2-diacyl-sn-glycerol + a 1,2-diacyl-sn-glycero-3-phospho-(1'-sn-glycerol) = a cardiolipin + CMP + H+.
Identifier: GO:0043337
Synonyms: CDP-diacylglycerol-phosphatidylglycerol phosphatidyltransferase activity
Parent terms: is a phosphatidyltransferase activity
Aspect: molecular function
Evidence codes: IBA biological aspect of ancestor; IEA electronic annotation

Genes annotated directly (2):
- CAALFM_C100100CA (cardiolipin synthase): enables, IBA
- CAALFM_C105160CA (uncharacterized protein): enables, IEA
